Gene list: FENOFIBRATE
Species: Homo sapiens
Database: Enrichr library DGIdb Drug Targets 2024
Set type: protein targets of a drug or compound
Resource: https://dgidb.org/

Genes (23):
- CYP3A4 (cytochrome P450 family 3 subfamily A member 4)
- GCKR (glucokinase regulator)
- ABCB1 (ATP binding cassette subfamily B member 1)
- CYP3A5 (cytochrome P450 family 3 subfamily A member 5)
- AR (androgen receptor)
- SCARB1 (scavenger receptor class B member 1)
- APOE (apolipoprotein E)
- PPARA (peroxisome proliferator activated receptor alpha)
- CYP1A2 (cytochrome P450 family 1 subfamily A member 2)
- CFL1 (cofilin 1)
- TFPI (tissue factor pathway inhibitor)
- JUN (Jun proto-oncogene, AP-1 transcription factor subunit)
- CDK1 (cyclin dependent kinase 1)
- CYP2C9 (cytochrome P450 family 2 subfamily C member 9)
- TP53 (tumor protein p53)
- VEGFA (vascular endothelial growth factor A)
- HLA-A (major histocompatibility complex, class I, A)
- APOB (apolipoprotein B)
- SLCO1B1 (solute carrier organic anion transporter family member 1B1)
- CD40LG (CD40 ligand)
- CYP2C19 (cytochrome P450 family 2 subfamily C member 19)
- ADIPOQ (adiponectin, C1Q and collagen domain containing)
- IL6 (interleukin 6)
